# Hypercholesterolemia due to cholesterol 7alpha-hydroxylase deficiency ORPHA:209902

Organism: Homo sapiens
Source: Enrichr library Orphanet Augmented 2021
Set type: genes associated with a disease
Resource: http://www.orphadata.org/

Genes (101):
SAA4, ALB, C8B, CFHR2, HAO1, PLG, UGT2B4, LBP, BHMT, APCS, ABCG8, UROC1, HAO2, ORM2, C3P1, CYP7A1, AHSG, OTC, PRODH2, ACNATP, UGT2B27P, MBL2, GBP7, SLC17A2, SLC22A1,
DAO, KNG1, SLC22A10, G6PC1, F9, GC, ORM1, TRMT112P4, SULT2A1, FGG, PLA2G12B, TAT, RTP3, UGT2B10, CPB2, ADH1A, APOA5, OR10J6P, SLC25A47, CFHR5, SERPINA11, HRG, C6, SMUG1P1, GYS2,
CYP2C19, APOH, UGT1A4, SLC22A9, AKR1C4, SLCO1B1, ACOT12, HPR, SERPINC1, SLC17A1, FYTTD1P1, ITIH2, SLC22A7, HP, APOA2, FGA, AGXT, ITIH1, ABCB11, F11, ACSM5P1, APOC4, AKR1D1, DPYS, OIT3,
GCKR, C9, AFM, SERPINA7, CYP8B1, ITIH3, PON1, TPPP2, SERPINA4, CPN1, C8A, MTND4P20, F2, AGXT2, ACSM5, F13B, CCND2P1, SLC2A2, FETUB, APOC3, CFHR1, HPX, ABCG5, CRP, CFHR4,
FGL1
